Organism: Caenorhabditis elegans
Source: Alliance of Genome Resources curated wild-type expression

Genes expressed here (1):
- lin-29 (C2H2-type domain-containing protein;Zinc finger transcription factor lin-29): (Nematoda Life Stage, immunohistochemistry) PMID:9986728

Structure: B.arapaa
post-embryonic cell of pedigree B.arapaa
Identifier: WBbt:0007063
Parent terms: is a post-embryonic cell
